# Pallidum

Organism: Mus musculus (genes given as human orthologs)
Source: Harmonizome dataset Allen Brain Atlas Adult Mouse Brain Tissue Gene Expression Profiles
Set type: tissue
Association: gene-tissue associations by differential expression of gene across tissues
Measurement: gene expression by in situ hybridization

The smaller and more medial part of the lentiform nucleus of the brain, separated from the putamen by the lateral medullary lamina. In official anatomic nomenclature, it is divided by the medial medullary lamina into two parts, lateral and medial, both of which have extensive connections with the corpus striatum, thalamus, and mesencephalon. The paleostriatum is the phylogenetically older part of the corpus striatum represented by the globus pallidus. (BRENDA Tissue and Enzyme Source Ontology, BTO_0002246)

High expression (55):
GBX1, ABCC6, LHX6, MEGF10, SYDE2, PAPOLB, ELFN1, NGFR, C19orf38, ADORA2A, HEXB, GPRIN3, MAGI3, PDE10A, RASD2, ZBTB14, RIC8B, INSYN2A, RAB3B, SLC32A1, LPAR5, NTRK1, CRISP2, DRD1, STRN,
TACR1, GAD2, PPP1R2, RGS9, SLC25A13, GPR83, ACER3, SYTL5, CHMP1B, DLX6, APOBEC4, GNAL, BCR, RASGRP2, TNFAIP6, IL36R, SERPINA9, ADCY5, OTOP3, WDPCP, DRD2, GPR6, GPR88, ATXN1, NANOS1,
LMO1, PDYN, PARD3, LRRC55, INF2

Low expression (116):
TERB2, LOC100132146, KDM4C, GK5, METTL24, HERPUD2, C1orf56, ATM, CASP8AP2, MED22, CCDC169-SOHLH2, OR52J3, TUBAL3, IFT122, HEATR5A, PRSS58, CIP2A, ACP3, MROH9, TBX22, LAMC2, TEX30, OR52L1, SLC7A13, MARCHF1,
NOD2, LMX1A, ATP4A, LIPH, TMTC3, HECW1, NID1, SH2D4A, MAP2K2, EPPIN-WFDC6, RFX6, PCGF5, ICMT, ZNF580, PUS7L, USP53, LYG2, OTOP2, SLC17A4, PIGH, PKP3, GGPS1, SUN3, TBC1D12, FNDC8,
CLVS2, LRRC8B, PPFIBP2, MMP21, OXNAD1, ACTN2, IL12RB2, MYB, SARM1, TMPRSS11E, UBE2E1, TUBD1, BLZF1, STK31, UPP1, DTD2, SLCO1B3, NEK8, SLFN12L, TBX21, RHOJ, LIG4, EPHB3, CFAP251, ERICH6,
MEP1B, PLXDC1, CAMP, VSIG10, TAF12, ADTRP, INVS, SLC7A7, TMEM95, WASHC4, IFT54, BHLHE23, ARHGAP6, CFAP119, CEP72, COBLL1, CIB3, NRN1, PLA2G2D, MOS, ARHGAP17, FTH1, PTPN18, MCTS1, UBQLN3,
EGLN3, PCDHGB1, TVP23A, BPIFC, LYSET, INHBE, REM1, ZNF711, C2orf76, CACNA1S, RIMS4, USP35, GBP6, MCM9, NAT2, CD70
